Organism: Bos taurus
Source: Gene Ontology annotations
Aspect: biological process
Evidence codes: IBA biological aspect of ancestor; IEA electronic annotation; ISS sequence or structural similarity

Genes annotated directly (2):
- VIL1 (villin 1): involved in, ISS
- CD14 (CD14 molecule): involved in, ISS

Genes annotated directly: involved in, IBA (9):
A0A3Q1LP44, A0A3Q1LWN2, A0A3Q1M0Q9, A0A3Q1MBD8, A0A3Q1NE32, C2, CFB, E1BNZ1, G3MXM7

Genes annotated directly: involved in, IEA (5):
FUCA2, MIR421, MIR545, MIR95, SLC11A1

Further genes annotated to more specific terms (294):
A0A3Q1LIK8, A0A3Q1LMI6, A0A3Q1LPG0, A0A3Q1LTY4, A0A3Q1LUH5, A0A3Q1LVU4, A0A3Q1M0J5, A0A3Q1M3L6, A0A3Q1M914, A0A3Q1ME63, A0AAA9U0J6, A0AAF6YHR7, A0ABI0NXF4, A0ABI0P3P8, ACOD1, ADAM17, ADGRB1, AKIRIN2, ANG, ANG2, ANKRD1, ANKRD17, ARHGEF40, BPI, BPIFA1,
BPIFC, BRB, CACTIN, CAMP, CASP1, CASP4, CASP7, CATHL1, CATHL2, CATHL3, CATHL4, CATHL5, CATHL6, CCL27, CCR5, CD180, CD200, CD36, CD6, CEBPB, CHGA, CHMP5, CPS1, CST11, CTR9,
CX3CR1, CXCL10, CXCL5, CXCL8, CXCL9, CYP27B1, CYRIB, DAB2IP, DEFB1, DEFB10, DEFB108B, DEFB113, DEFB114, DEFB116, DEFB119, DEFB12, DEFB121, DEFB122, DEFB122A, DEFB123, DEFB124, DEFB13, DEFB136, DEFB2, DEFB3,
DEFB4A, DEFB5, DEFB6, DEFB7, DROSHA, E1BG16, E2F1, EBD, ELANE, ERBIN, F1MJU1, F1MPZ4, F2R, FBXO3, FER, FZD5, G3MWH4, G3MX02, G3MXI5, G3N080, G3N0F3, G8JKZ9, GNLY, GPR15LG, GSDMA,
GSDMD, GSK3B, H2AC12, H2BC11, H2BC12, H2BC15, H2BC26, HMGB2, HSTN, IFNAR1, IFNE, IL10, IL12B, IL17A, IL18, IL1A, IL1B, IL23A, IL23R, IL36G, IL36RN, IL37, IL7R, INAVA, IRAK1,
IRAK2, IRAK3, IRAK4, IRF5, ISG15, JAK2, KLK5, KLK7, LALBA, LAP, LBP, LCE3C, LDOC1, LEAP2, LOC100296624, LOC100296670, LOC100913176, LOC104968634, LOC107131333, LOC112443481, LOC112444617, LOC112444619, LOC112446693, LOC112447870, LOC112448555,
LOC132342100, LOC132344086, LOC280930, LOC281287, LOC282340, LOC507201, LOC512548, LOC512869, LOC513659, LOC514978, LOC616323, LOC781146, LOC781349, LOC783267, LOC789175, LPO, LTF, LY96, LYG2, LYPD8, LYSB, LYZ, LYZ1, LYZ2, LYZ3,
LYZL6, MAPKAPK3, MARCHF2, MEF2C, MIR224, MIR342, MIR431, MIR433, MMP8, MPEG1, MR1, MTDH, MYD88, NAGK, NAIP, NFKB1, NFKBIL1, NFKBIZ, NGP, NLRC4, NOCT, NOD1, NOD2, NOS2, NOS3,
NQO1, NR1H3, NR1H4, NR1I2, NR4A1, NUGGC, O18815, OTUD5, P62808, PABPN1, PAF1, PALM3, PCYOX1L, PF4, PGLYRP1, PGLYRP2, PGLYRP4, PLA2G1B, PLCG2, PLSCR4, PPBP, PRKCD, PRKD1, PTAFR, PXDN,
PYCARD, RAB14, RAB1A, RAC1, RASGRP4, RBCK1, RELA, RHOA, RIPK2, RNASE10, RNASE11, RNASE2, RNASE4, RNASE6, RNF31, ROMO1, RPL30, S100A14, S100A8, SBNO2, SCARB1, SHARPIN, SHPK, SLC30A1, SLC9A9,
SNCA, SRR, SSC5D, STAB1, STAB2, STATH, STING1, SYK, TAB2, TAB3, TAP, TF, TFEB, TICAM1, TICAM2, TIRAP, TLR10, TLR2, TLR4, TLR6, TLR9, TNFAIP3, TNFRSF11A, TNFRSF1A, TNIP1,
TNIP2, TRAF6, TREM1, TRIB1, TRIM41, TRIM6, UMOD, VIM, WFDC10A, WFDC10B, WFDC15B, WFDC18, WFDC3, WFDC5, WNT5A, XBP1, ZC3H12A, ZFP36, ZNFX1

GO term: response to bacterium
Any process that results in a change in state or activity of a cell or an organism (in terms of movement, secretion, enzyme production, gene expression, etc.) as a result of a stimulus from a bacterium.
Identifier: GO:0009617
Synonyms: response to bacteria
Parent terms: is a response to other organism
Child terms with annotated genes: response to molecule of bacterial origin (120); detection of bacterium (8); defense response to bacterium (196); response to Gram-positive bacterium (1)
